Organism: Homo sapiens
Source: Probes & Drugs

Targets (4):
- CAVIN4 (caveolae associated protein 4): covalent
- MURB: covalent
- MURD: covalent
- MURE: covalent

Compound: PD138903
